# developmental and epileptic encephalopathy 55

Organism: Caenorhabditis elegans
Source: Alliance of Genome Resources disease annotations
Evidence codes: IEA electronic annotation

A developmental and epileptic encephalopathy characterized by onset in the first weeks or months of life of refractory seizures, profoundly impaired intellectual development, absent speech, spastic quadriplegia, and dyskinetic movements that has material basis in homozygous or compound heterozygous mutation in the PIGP gene on chromosome 21q22.

Associated genes (1):
- Y48E1B.17 (PIG-P domain-containing protein): implicated via orthology, IEA based on PIGP (Hsa)

Identifier: DOID:0080283
Synonyms: DEE55; early infantile epileptic encephalopathy 55; EIEE55; glycosylphosphatidylinositol biosynthesis defect 14; GPIBD14; PIGP-related condition
Parent terms: is a early infantile epileptic encephalopathy; is a autosomal recessive disease; is a developmental and epileptic encephalopathy; is a Glycosylphosphatidylinositol Deficiency
